# Progressive Muscular Atrophy

Organism: Homo sapiens
Source: Harmonizome dataset DisGeNET Gene-Disease Associations
Set type: disease
Association: gene-disease associations curated from genetic association studies
Measurement: genetic association by data aggregation from genome-wide association and other genetic association studies

Genes (16):
AIRE AR BDNF C9orf72 CTSC IGFALS SCYL1 SMN1 SMN2 SNRPN SNURF SOD1 STMN1 TARDBP TRPV4 VCP

Link: https://www.disgenet.org/browser/0/1/0/C0917981
